RNA polymerase II C-terminal domain phosphoserine binding
Xenopus tropicalis, Gene Ontology annotations

Binding to phosphorylated serine residues in the C-terminal domain of RNA polymerase II.

Identifier: GO:1990269
Synonyms: RNA Pol II C-terminal domain phosphoserine binding; RNAP II C-terminal domain phosphoserine binding
Parent terms: is a phosphoserine residue binding; is a RNA polymerase II C-terminal domain binding
Aspect: molecular function
Evidence codes: IBA biological aspect of ancestor

Genes annotated directly (3):
- leo1 (LEO1 homolog, Paf1/RNA polymerase II complex component): enables, IBA
- rtf1 (RTF1 homolog, Paf1/RNA polymerase II complex component): enables, IBA
- scaf4 (SR-related CTD associated factor 4): enables, IBA
